Pathway: glutaric aciduria type I pathway
Species: Homo sapiens
Database: Rat Genome Database Pathway Ontology annotations
Description: An autosomal recessive condition resulting from alterations in several metabolic pathways due to defects in the GCDH gene.
Identifier: PW:0002306
Synonyms: glutaric acidemia I pathway; glutaric aciduria I pathway; glutaric aciduria type I disease pathway; glutaryl-CoA dehydrogenase deficiency pathway
Parent terms: is a brain disease pathway; is a inborn error of amino acid metabolism pathway
Evidence codes: EXP inferred from experiment

Genes annotated directly: EXP from SMPDB (24):
- AADAT (aminoadipate aminotransferase)
- AASS (aminoadipate-semialdehyde synthase)
- ACAA2 (acetyl-CoA acyltransferase 2)
- ACADL (acyl-CoA dehydrogenase long chain)
- ACADM (acyl-CoA dehydrogenase medium chain)
- ACADS (acyl-CoA dehydrogenase short chain)
- ACADSB (acyl-CoA dehydrogenase short/branched chain)
- ACADVL (acyl-CoA dehydrogenase very long chain)
- ACAT1 (acetyl-CoA acetyltransferase 1)
- ACSL1 (acyl-CoA synthetase long chain family member 1)
- ALDH7A1 (aldehyde dehydrogenase 7 family member A1)
- CPT1A (carnitine palmitoyltransferase 1A)
- CPT2 (carnitine palmitoyltransferase 2)
- DHTKD1 (dehydrogenase E1 and transketolase domain containing 1)
- DLD (dihydrolipoamide dehydrogenase)
- DLST (dihydrolipoamide S-succinyltransferase)
- ECHS1 (enoyl-CoA hydratase, short chain 1)
- GCDH (glutaryl-CoA dehydrogenase)
- HADH (hydroxyacyl-CoA dehydrogenase)
- HADHA (hydroxyacyl-CoA dehydrogenase trifunctional multienzyme complex subunit alpha)
- HADHB (hydroxyacyl-CoA dehydrogenase trifunctional multienzyme complex subunit beta)
- PIPOX (pipecolic acid and sarcosine oxidase)
- SLC25A2 (solute carrier family 25 member 2)
- SLC7A2 (solute carrier family 7 member 2)
